# U5 snRNP

Organism: Homo sapiens
Source: Enrichr library Jensen COMPARTMENTS
Set type: proteins located in a subcellular compartment
Resource: http://compartments.jensenlab.org/

Genes (15):
- CD2BP2 (CD2 cytoplasmic tail binding protein 2)
- DDX23 (DEAD-box helicase 23)
- PRPF18 (pre-mRNA processing factor 18)
- PRPF8 (pre-mRNA processing factor 8)
- SNRNP200 (small nuclear ribonucleoprotein U5 subunit 200)
- SNRNP40 (small nuclear ribonucleoprotein U5 subunit 40)
- SNRPB (small nuclear ribonucleoprotein polypeptides B and B1)
- SNRPD1 (small nuclear ribonucleoprotein D1 polypeptide)
- SNRPD2 (small nuclear ribonucleoprotein D2 polypeptide)
- SNRPD3 (small nuclear ribonucleoprotein D3 polypeptide)
- SNRPE (small nuclear ribonucleoprotein polypeptide E)
- SNRPG (small nuclear ribonucleoprotein polypeptide G)
- SNRPN (small nuclear ribonucleoprotein polypeptide N)
- TXNL4A (thioredoxin like 4A)
- TXNL4B (thioredoxin like 4B)
